Organism: Homo sapiens
Source: Harmonizome dataset GeneRIF Biological Term Annotations
Set type: biological term
Association: gene-biological term associations from literature-supported statements describing functions of genes
Measurement: association by literature curation

Genes (46):
DCX, MLH1, AFF3, GATA1, EFNB1, NF1, RDH5, ANKH, IDH1, EXT1, TSC2, MED12, FAH, ATM, GJB2, APC, HLA-DQA1, TCF4, SCN9A, ACTA1, CACNA1F, SCN1A, CDKN2A, AQP5, COL1A1,
SRF, NF2, CDKL5, ZFP57, BUB1, BAG3, IDH2, FRA2A, BUB1B, KMT2D, FMR1, CREBBP, BIN1, PSEN1, BUB3, KCNV2, TSC1, TRPS1, AKT2, PPM1D, SRY

Gene set: mosaic
